# Hereditary Motor and Sensory Neuropathy Type I

Organism: Homo sapiens
Source: DisGeNET, all sources
Class: Disease or Syndrome

Score 0.3 or more (8):
MPZ, PMP22, HOXD10, FIG4, MORC2, TRPV4, LRSAM1, SLC25A46

Score 0.1 to 0.3 (3):
- EGR2 (early growth response 2)
- LITAF (lipopolysaccharide induced TNF factor)
- NEFL (neurofilament light chain)

Score below 0.1, mostly text-mined (8):
RNMT GJB1 PXMP2 MAD2L1BP KIF1B ERBB2 ERBB3 PMP2

UMLS: C0751036
